# rickets

Organism: Xenopus tropicalis
Source: Alliance of Genome Resources disease annotations
Evidence codes: IEA electronic annotation

A bone remodeling disease that has material basis in impaired mineralization or calcification of bones before epiphyseal closure due to deficiency or impaired metabolism of vitamin D, phosphorus or calcium which results in softening and deformity located in bone.

Associated genes (6):
- alpi (alkaline phosphatase, intestinal, gene 1): implicated via orthology, IEA based on PHO8 (Sce)
- alpi.2 (alkaline phosphatase, intestinal, gene 2): implicated via orthology, IEA based on PHO8 (Sce)
- alpl (alkaline phosphatase, liver/bone/kidney): implicated via orthology, IEA based on PHO8 (Sce)
- cyp27b1 (cytochrome P450 family 27 subfamily B member 1): implicated via orthology, IEA based on CYP27B1 (Hsa), Cyp27b1 (Mmu)
- fam20c (family with sequence similarity 20 member C): implicated via orthology, IEA based on Fam20c (Mmu)
- vdr (vitamin D receptor): implicated via orthology, IEA based on VDR (Hsa), Vdr (Mmu)

Further genes annotated to more specific terms (9):
clcn5 cyp2r1 cyp3a4 fgf2 fgf23 fgf23.2 LOC116408818 phex slc34a3

Identifier: DOID:10609
Synonyms: active rickets; rachitis; vitamin D hydroxylation-deficient rickets
Parent terms: is a bone remodeling disease; is a calcium metabolism disease; is a Metabolic Bone Diseases; is a Vitamin D Deficiency
Child terms with annotated genes: vitamin D-dependent rickets (4); osteomalacia (3); renal osteodystrophy (1); Hypophosphatemic Rickets (7)
